# semicircular canal morphogenesis

Organism: Rattus norvegicus
Source: Gene Ontology annotations
Aspect: biological process
Evidence codes: IBA biological aspect of ancestor; IEA electronic annotation; ISO sequence orthology

The process in which the anatomical structures of the semicircular canals are generated and organized.

Genes annotated directly (2):
- Sparc (secreted protein acidic and cysteine rich): involved in, IBA
- Tbx3 (T-box transcription factor 3): involved in, IEA; ISO

Genes annotated directly: acts upstream of or within, ISO (7):
Zeb1, Chd7, Fgf10, Nr4a3, Tbx1, Fgf3, Eya1

Further genes annotated to more specific terms (1):
- Hoxa1 (homeobox A1)

Identifier: GO:0048752
Synonyms: embryonic semicircular canal morphogenesis
Parent terms: is a tube morphogenesis; is a embryonic morphogenesis; part of inner ear morphogenesis; part of semicircular canal development
Child terms with annotated genes: semicircular canal formation (2)
